Organism: Caenorhabditis elegans
Source: WormBase anatomy annotations

Genes expressed here (32):
- cat-2 (Biopterin-dependent aromatic amino acid hydroxylase family profile domain-containing protein;Tyrosine 3-monooxygenase): WBPaper00003844
- eat-4 (Major facilitator superfamily (MFS) profile domain-containing protein;putative vesicular glutamate transporter eat-4): WBPaper00060815
- arl-13 (ADP-ribosylation factor-like protein 13B): WBPaper00024444
- pkd-2 (Polycystin-2): WBPaper00003680; WBPaper00004854; WBPaper00031505
- mec-6 (Mechanosensory abnormality protein 6): WBPaper00005591
- ldb-1 (LIM domain-binding protein 1;LIM interaction domain-containing protein): WBPaper00004360
- bas-1 (Aromatic-L-amino-acid decarboxylase): uncertain, WBPaper00024422
- mab-23 (DM domain-containing protein mab-23): WBPaper00005463
- rcan-1 (Calcipressin-like protein): uncertain, WBPaper00005829
- ins-2 (putative insulin-like peptide beta-type 2): WBPaper00004623
- unc-130 (Forkhead box protein unc-130): WBPaper00004380
- dmd-3 (Doublesex- and mab-3-related transcription factor dmd-3): WBPaper00031953
- bbs-5 (BBSome complex member bbs-5): WBPaper00013451
- osm-5 (Intraflagellar transport protein 88 homolog): WBPaper00004603
- mab-3 (Protein male abnormal 3): WBPaper00004324
- hsp-43 (SHSP domain-containing protein): uncertain, WBPaper00004387
- eff-1 (Protein kinase domain-containing protein): uncertain, WBPaper00005122
- che-13 (Intraflagellar transport protein che-13): WBPaper00005786
- egl-2 (Potassium voltage-gated channel protein eag): uncertain, WBPaper00003771
- mab-20 (Semaphorin-2A): WBPaper00003939
- gly-2 (Alpha-1,6-mannosylglycoprotein 6-beta-N-acetylglucosaminyltransferase): WBPaper00005377
- che-2 (WD_REPEATS_REGION domain-containing protein): WBPaper00003761
- lov-1 (Location of vulva defective 1): WBPaper00003680
- arl-6 (ADP-ribosylation factor-like protein 6): WBPaper00024444
- nhr-22 (Nuclear hormone receptor family member nhr-22): uncertain, WBPaper00006194
- chn-1 (E3 ubiquitin-protein ligase CHIP): uncertain, WBPaper00006537
- ceh-13 (Homeobox protein ceh-13): WBPaper00005911
- unc-18 (Acetylcholine regulator unc-18): uncertain, WBPaper00028400
- eat-20 (Abnormal pharyngeal pumping eat-20): WBPaper00003907
- mab-21 (Protein male abnormal 21): WBPaper00004801
- sop-3 (Mediator complex subunit 1;Mediator of RNA polymerase II transcription subunit 1.1): WBPaper00004616
- kal-1 (WAP-type 'four-disulfide core): uncertain, WBPaper00005138

Genes expressed here: WBPaper00024175 (4):
- bbs-1 (BBSome complex member BBS1)
- bbs-2 (BBSome complex member bbs-2)
- bbs-8 (Tetratricopeptide repeat protein 8)
- osm-12 (BBSome complex member bbs-7)

Genes expressed here: uncertain, WBPaper00013489 (13):
- ces-2 (Transcription factor ces-2)
- AH6.3 (uncharacterized protein)
- twk-9 (Potassium channel domain-containing protein;TWiK family of potassium channels protein 9)
- cwp-4 (Coexpressed With Polycystins)
- cwp-1 (uncharacterized protein)
- hlh-10 (Helix-loop-helix protein 10)
- srw-140 (G-protein coupled receptors family 1 profile domain-containing protein)
- cwp-2 (uncharacterized protein)
- ceh-48 (One cut domain family member)
- aptf-4 (Transcription factor aptf-4)
- cwp-3 (Coexpressed With Polycystins)
- tbb-4 (Tubulin beta-4 chain)
- egl-46 (Transcription factor egl-46)

Genes expressed here: uncertain, WBPaper00024197 (5):
flp-6, flp-19, flp-17, flp-12, flp-5

Structure: R5AR
Post-embryonic cell of pedigree V6R.ppppaaaa, male sensory rays, neuron, striated rootlet.
Identifier: WBbt:0004023
Synonyms: lineage name: V6R.ppppaaaa
Parent terms: is a R5A; is a post-embryonic cell; part of ray 5 right
